# probenecid

Organism: Homo sapiens
Source: DSigDB
Evidence: approved drug, PubChem bioassay activity

Targets (5):
- AR (androgen receptor): Potency 26.6032 uM
- ESR1 (estrogen receptor 1): Ratio Potency (uM) 4.2485 uM; Potency 4.7716 uM
- SLC22A11 (solute carrier family 22 member 11)
- SLC22A6 (solute carrier family 22 member 6)
- SLC22A8 (solute carrier family 22 member 8)
